Organism: Bos taurus
Source: Gene Ontology annotations
Aspect: cellular component
Evidence codes: IEA electronic annotation

Genes annotated directly (3):
- CDK5R1: part of, IEA
- CDK5: part of, IEA
- CDK5R2: part of, IEA

GO term: protein kinase 5 complex
A protein complex that has protein serine/threonine kinase activity; in mammals composed of catalytic subunit CDK5 and regulatory subunits CDK5R1 or CDK5R2. Contrary to its gene symbol, CDK5 is not cyclin-dependent.
Identifier: GO:0016533
Parent terms: is a serine/threonine protein kinase complex
